Disease: congenital stationary night blindness 1D
Species: Caenorhabditis elegans
Database: Alliance of Genome Resources disease annotations
Description: A congenital stationary night blindness characterized by a Riggs type of electroretinogram (proportionally reduced a- and b-waves) that has material basis in homozygous or compound heterozygous mutation in the SLC24A1 gene on chromosome 15q22.
Identifier: DOID:0110868
Synonyms: congenital stationary night blindness 1D autosomal recessive; congenital stationary night blindness, type 1D; CSNB1D; SLC24A1-RELATED DISORDERS
Parent terms: is a congenital stationary night blindness; is a autosomal recessive disease
Evidence codes: IEA electronic annotation

Associated genes (2):
- ncx-4 (Sodium/calcium exchanger membrane region domain-containing protein): implicated via orthology, IEA based on SLC24A1 (Hsa), Slc24a1 (Mmu)
- ncx-5 (Sodium/calcium exchanger membrane region domain-containing protein): implicated via orthology, IEA based on Slc24a1 (Mmu)
